# SW962

Organism: Homo sapiens
Source: Harmonizome dataset COSMIC Cell Line Gene CNV Profiles
Set type: cell line
Association: gene-cell line associations by copy number variation of gene across cell lines
Measurement: copy number variation by microarray

disease: carcinoma (vulva primary) (Cell Line Ontology, CLO_0009205)

High copy number (65):
RAB3IP, MIR3973, BEST3, MIR3913-2, MIR3913-1, MIR1279, CCT2, LRRC10, CPSF6, YEATS4, LYZ, FRS2, SLC35E3, MDM2, SLC2A10, CPM, OCSTAMP, SLC13A3, TP53RK, LOC100130075, MIR3616, ARFGEF2, KCNB1, LINC00494, PREX1,
CSE1L, NCOA3, DDX27, SNORD12C, SNORD12B, EYA2, ZMYND8, ZFAS1, LOC100131496, SNORD12, STAU1, PTGIS, ZNFX1, UBE2V1, SLC9A8, SPATA2, RNF114, SNAI1, B4GALT5, SULF2, PEDS1-UBE2V1, PEDS1, CEBPB, KCNG1, DPM1,
MIR645, PARD6B, MOCS3, BCAS4, ADNP, MIR3194, RIPOR3, PTPN1, ATP9A, SALL4, NFATC2, ZFP64, PRR5L, COMMD9, LDLRAD3
